Organism: Homo sapiens
Source: ChEA3 tissue library, ovary
Content: genes co-expressed with the factor in samples of this tissue

Co-expressed genes (300):
RFLNA KIAA1614 LRRC37A6P RP11-578F21.4 GSTM3P2 RP11-311D14.1 OR10Y1P RPL4P6 KCTD16 RP11-8H2.1 MESTP3 RPL23AP74 PRSS41 AC006195.2 AK2P2 RP11-62C3.8 MTND1P10 LIPE HLA-J RP11-606M12.1 UPF3AP2 RP11-622C24.1 LRRC34P1 ATP6AP1L AKAP3
GAPDHP15 RP11-249L12.1 CEACAMP6 IMMTP1 RP11-671E7.1 RP11-986E7.2 TRIM24 KRTAP21-4P MTCO3P31 ZNF732 TAGLN RP11-409K15.1 RPL31P60 HTRA1 STARP1 HNRNPCP1 RP1-224A6.8 LIPT1P1 RP11-184I16.3 ALDH7A1P1 CCDC42 SYNDIG1L RP11-370I10.4 IMP3P2 MPRIPP1
TTC6 RPL7P52 VPS26BP1 ZSCAN5DP DBF4P1 RP11-106E7.1 WHAMMP2 ACKR2 C3orf85 VDAC1P1 CISH ELL2P1 TXLNB PTTG3P PROB1 SPATA32 RP1-168P16.3 ZNF774 CTD-3105H18.14 RCN3 RP11-155G15.3 ZC3H10 HSP90AA4P RP11-524L6.2 RP3-468K18.7
RP11-454P7.3 CTA-963H5.5 SMARCB1 RP11-420K14.6 ENTR1P2 OR2L1P GPR149 MYL9 RRN3P3 RS1 RPEP3 AC113618.2 RP11-556O9.4 H3C9P BRI3BPP1 KRT18P60 GZF1 RP11-583F24.5 TPTEP1 AC005033.6 RP11-591L14.2 CTD-2006C1.10 EIF4BP3 SYNPO2 RPL7P49
POLI GLUD1P3 EIF4BP6 PCDHGA12 AL023875.1 AC009161.1 RP11-1319K7.1 RP11-195E2.2 ZC3H4 IGHV3-76 OR5P3 ZIC3 CCDC28A TMEM14DP ADAD2 RP11-436M15.1 TRGV2 NPPB SRP72P2 LL0XNC01-221F2.2 RUSC1 PDZPH1P CALD1 PPFIA4 BTBD7P2
TPM2 PTGES3L RPS27P25 AC018638.1 NPM1P30 CRYZP1 CEMIP KRTAP1-5 ZNF521 DNAJB12 FBN1 FTMT RP11-440J4.2 ZNF442 RP11-170L9.1 THUMPD1P1 RP11-15D14.1 EHD2 MTCO1P28 USP36 FKRP HEG1 CDK3 GLIS1 ZNF286B
STXBP1 PLBD2 RP11-62E14.2 LHFPL4 NKAIN3 CDH15 CTD-2033D24.2 PTP4A2 THBS1 SMIM11P1 ARSI ARHGEF10 PRDX2P3 GRK7 AL590235.1 RP11-77K12.5 AC109486.1 CTC-422A18.1 BDP1P RP11-126O22.9 RP11-46I8.4 THBS2 SMARCC2 COLEC12 TSHZ3
ZFP69B RP11-97O12.3 RP11-244F12.1 RP11-640A1.4 CD226 AC004158.1 SLC22A25 C2orf69P4 CLCN2 AC002429.5 MMP2 HTATSF1P1 RP11-526A4.1 SESN1 PPP4R1L RP13-104F24.1 AC109829.2 RP11-757O6.7 SREK1 RP11-13A1.2 RP1-274L7.4 RP11-134E15.2 ADAMTS2 RP11-736N17.9 GUCA1A
EEF1A1P25 RP11-481L19.2 AC108925.1 GAMTP2 AC017081.1 AC017081.3 HOXC8 SERPINE1 CRACD BLACE NUAK1 NUMBL RP11-101E3.5 LMOD1 RP11-440E5.1 RP11-483E23.2 FXYD6P2 RPS20P4 COPZ2 ACTN1 COL1A1 PCDHGB9P PPIG CSNK1E NR2E3
CKAP4 TUBBP2 COL16A1 XKRX PGCKA1 WNK4 RP11-136C24.1 BCORP1 MTRF1LP2 GZMOP CT47A10 CT47A2 CT47A3 CT47A4 CT47A5 CT47A8 CT47A9 STAT6 BNIP3P39 CNN1 TUBB1P2 RP11-6L6.2 RPS20P22 TERT TSPAN17
LCE1C HIPK4 RP11-753G20.2 PPM1M PLPP4 YBX1P2 SMIM12P1 RPL23AP7 RP11-175G14.2 AL136097.1 AC007256.5 RP11-320A16.1 PAPPA RP11-358D17.1 PRDX4P1 INO80C NUP214 NEXN GATAD2B NANOGNB DHRS12 CHMP4BP1 RP11-458D21.5 DAB2 TBL1Y
RP11-325P15.2 CCIN RP11-686D22.2 ASB14 AC002069.5 RP11-6B6.3 WDR1 RP11-369J21.11 LCE1B USP42 HNRNPA1P72 PCDHGC5 DENND10P1 TIMM23B RP13-644M16.1 RP11-472G23.3 NID1 GTSF1 GRAMD4P3 RP11-142C4.5 GBP1P1 BRPF3 CXCL6 NAV1 MILR1

Transcription factor: CREB3L1 (cAMP responsive element binding protein 3 like 1)
